Organism: Homo sapiens
Source: Gene Ontology annotations
Aspect: cellular component
Evidence codes: IEA electronic annotation; TAS traceable author statement

Genes annotated directly (3):
- LAMA2 (laminin subunit alpha 2): part of, TAS PMID:21421915; IEA
- LAMB1 (laminin subunit beta 1): part of, TAS PMID:21421915; IEA
- LAMC3 (laminin subunit gamma 3): part of, TAS PMID:21421915; IEA

GO term: laminin-213 trimer
A laminin complex composed of alpha2, beta1 and gamma3 polypeptide chains.
Identifier: GO:0043261
Synonyms: laminin-12 complex; laminin-213 complex
Parent terms: is a laminin trimer
